# protein exit from endoplasmic reticulum (GO:0032527)

Organism: Caenorhabditis elegans
Source: WormEnrichr library GO Biological Process AutoRIF Predicted zscore
Set type: genes predicted for the term from their co-expression with genes already linked to it

Genes (200):
zag-1, aex-3, pitp-1, ZK287.1, kin-1, dyc-1, F10E7.9, che-12, marc-5, che-3, zfh-2, rig-1, rrc-1, F32B5.7, rbf-1, dgk-1, apt-9, lgc-4, ctbp-1, syd-1, gbb-2, egl-30, tsp-7, ida-1, unc-70,
unc-115, H10D18.1, ast-1, rig-3, H10E21.5, ceh-31, dgk-5, rgs-6, fmi-1, F54G2.1, tax-6, nrx-1, sto-2, lntl-1, cpna-5, ccb-1, C26D10.6, acy-2, rpy-1, kin-29, unc-25, dep-1, F28E10.1, mec-7, inpp-1,
unc-79, clh-2, snt-4, unc-41, nlr-1, inx-1, T28D6.5, acy-3, syg-1, bug-1, unc-18, kin-2, dyn-1, gpr-158, F14B8.5, gcy-22, F25F8.1, acy-1, frpr-9, cdh-1, unc-80, ptp-1, atgp-1, W03G11.4, Y9C2UA.1,
K09F5.6, jph-1, klp-4, trk-1, gsa-1, jac-1, glc-3, ZK265.7, jnk-1, slo-2, mfsd-6, tyra-3, gcy-8, B0198.3, F07A5.4, plx-2, lad-2, exp-2, ncam-1, twk-17, lge-1, rpm-1, max-1, lron-5, unc-9,
Y106G6G.2, cla-1, tpa-1, C50D2.2, fmil-1, abts-3, hlb-1, gogo-1, arcp-1, tmem-132, clip-1, unc-13, unc-43, pde-1, unc-1, T28D6.4, pghm-1, unc-24, nep-21, ilcr-1, madd-4, mec-1, K05F1.6, tag-180, sad-1,
bbs-8, cka-2, nca-2, F26E4.3, znf-474, Y54G2A.26, spc-1, jip-1, lim-4, lev-10, twk-43, C29H12.6, unc-44, F54E4.3, Y64G10A.7, T27A10.2, gfrl-1, mapk-15, sol-1, unc-10, unc-36, qui-1, egl-19, lgc-39, exc-7,
dmsr-8, ptp-3, kcnl-1, unc-104, rhgf-1, unc-16, ift-139, unc-86, gbb-1, daf-19, H11E01.3, cest-19, che-2, nep-11, gar-2, cha-1, unc-53, tmc-1, cutl-26, unc-14, pde-4, unc-2, plc-1, shk-1, unc-77,
dyf-1, frm-3, lin-2, Y73F8A.5, egl-2, unc-73, K02F2.5, shn-1, zoo-1, unc-58, F57C7.4, mig-39, cmk-1, kcnl-3, sbt-1, unc-103, dop-5, bam-2, lim-9, tbc-16, mpz-1, lec-3, C34F6.10, tbc-7, slo-1
